Structure: adult antennal lobe projection neuron VA1v vPN
Species: Drosophila melanogaster
Database: Alliance of Genome Resources curated wild-type expression
Description: Adult uniglomerular antennal lobe projection neuron from the ventral neuroblast lineage with dendrites that mainly innervate antennal lobe glomerulus VA1 ventral compartment. There are around two of these per hemisphere, they fasciculate with the mediolateral antennal lobe tract and they are GABAergic (Bates et al., 2020). It projects directly to the lateral horn, bypassing the mushroom body calyx (Marin et al., 2002). It is a mediolateral antennal lobe tract projection neuron 1 (Bates et al., 2020).
Identifier: FBbt:00067371
Synonyms: adult antennal lobe projection neuron VA1lm vPN; VA1lm vPN; VA1v mlPN1; VA1v vPN; VA1v_vPN
Parent terms: is a mediolateral antennal lobe tract projection neuron 1; is a adult antennal lobe projection neuron VA1v; is a adult GABAergic neuron

Genes expressed here (3):
- Chi (Chip): (adult stage, immunohistochemistry) PMID:17276922
- ct (cut): (adult stage, immunohistochemistry) PMID:17276922
- Lim1 (LIM homeobox 1): (adult stage, immunohistochemistry) PMID:17276922
